Organism: Caenorhabditis elegans
Source: Alliance of Genome Resources disease annotations
Evidence codes: IEA electronic annotation

Associated genes (1):
- dcr-1 (Death-promoting deoxyribonuclease): implicated via orthology, IEA based on DICER1 (Hsa)

Disease: nephroma
A kidney benign neoplasm that is located in the kidney cortex.
Identifier: DOID:0080615
Synonyms: benign nephroma
Parent terms: is a kidney cortex disease; is a kidney benign neoplasm
